GO term: phosphatidylinositol-4,5-bisphosphate binding
Species: Caenorhabditis elegans
Database: Gene Ontology annotations
Description: Binding to phosphatidylinositol-4,5-bisphosphate, a derivative of phosphatidylinositol in which the inositol ring is phosphorylated at the 4' and 5' positions.
Identifier: GO:0005546
Synonyms: 1-phosphatidyl-1D-myo-inositol 4,5-bisphosphate binding; phosphatidylinositol 4,5-bisphosphate binding; PtdIns(4,5)P2 binding
Parent terms: is a phosphatidylinositol phosphate binding; is a phosphatidylinositol bisphosphate binding
Aspect: molecular function
Evidence codes: IBA biological aspect of ancestor; IDA direct assay; IEA electronic annotation; ISS sequence or structural similarity; NAS non-traceable author statement

Genes annotated directly (9):
- cnt-1 (ANK_REP_REGION domain-containing protein;Arf-GAP with coiled-coil, ANK repeat and PH domain-containing protein 2;Truncated cnt-1): enables, IDA PMID:25383666
- exoc-7 (Exocyst complex component 7): enables, IEA; ISS PMID:17989692
- gsnl-1 (Gelsolin-like protein 1): enables, IDA PMID:20392036; IBA
- hum-5 (Unconventional myosin-Id): enables, IEA
- ipla-1 (Intracellular phospholipase A1): enables, IDA PMID:23007400
- lst-4 (PX domain-containing protein;Sorting nexin lst-4): enables, IDA PMID:26240185
- mtm-1 (Phosphatidylinositol-3,5-bisphosphate 3-phosphatase mtm-1): enables, IDA PMID:26240185
- unc-104 (Kinesin-like protein unc-104): enables, IDA PMID:21079789; IEA
- unc-31 (Calcium-dependent secretion activator): enables, ISS PMID:9289490

Genes annotated directly: enables, IBA (6):
- viln-1 (HP domain-containing protein)
- F55D12.2 (CRAL-TRIO domain-containing protein)
- sec-3 (Exocyst complex component 1)
- sinh-1 (Stress-activated map kinase-interacting protein 1 homolog)
- fli-1 (Protein flightless-1 homolog)
- unc-11 (Phosphatidylinositol-binding clathrin assembly protein unc-11)

Complexes and other annotated entities (3):
- BAF chromatin remodeling complex: enables, NAS PMID:23457234
- Exocyst: enables, NAS PMID:26240175
- PBAF chromatin remodeling complex: enables, NAS PMID:24421384
